Gene set: PAX6-23342162-BETA-FORBRAIN-LENS-MOUSE
Species: Mus musculus (genes given as human orthologs)
Database: Harmonizome dataset ChEA Transcription Factor Binding Site Profiles
Study: PMID:23342162
Set type: transcription factor binding site profile
Association: gene-transcription factor binding site profile associations from low-throughput or high-throughput transcription factor functional studies
Measurement: association by data aggregation

Genes (849):
A4GALT, ABCA6, ABCA7, ABHD18, ABL1, ACCS, ACIN1, ACOT13, ACSBG2, ACTBL2, ACTR1B, ADAM18, ADAM9, ADGRB2, ADPRH, ADPRS, AFAP1L2, AGAP1, AGER, AGGF1, AGMAT, AGTR1, AGXT, AIRIM, AKT1S1,
ALDH1A1, ALDH1A2, ALDH1L2, ALG5, AMT, ANKRA2, ANKRD40, ANKRD6, ANKRD61, AOX1, AP1G1, APEX1, APLP2, APPL1, ARAP3, ARFGAP3, ARHGAP24, ARHGEF16, ARHGEF7, ARID4B, ARID5B, ARL10, ARL8A, ARMCX3, ARMCX6,
ARPC1A, ARPC3, ARPC5, ARRDC4, ARTN, ASPA, ATE1, ATG4D, ATOSB, ATP4B, ATP5PB, ATP6V1G3, ATPAF2, ATRAID, B3GALT2, BABAM1, BAHCC1, BBLN, BBS1, BCAR3, BCL10, BCL2, BCL2L2, BET1L, BGLAP,
BIRC2, BLCAP, BLTP3A, BOD1, BPTF, BRCC3, BRD9, BRF1, BRSK1, BST1, BTF3, BTK, BUB3, BUD13, C16orf95, C1D, C1QL3, C2, C2CD3, C5orf46, C9orf72, CACNA1A, CALM2, CAP1, CAPN2,
CARD10, CARD19, CARD9, CASP14, CASP9, CASQ1, CCDC13, CCDC174, CCDC6, CCDC88C, CCDC93, CCND1, CCNI, CCNT1, CCR10, CCT6B, CD163L1, CD164, CD200R1L, CD80, CD82, CDC45, CDC50B, CDC73, CDCA8,
CDK13, CDNF, CEACAM1, CEBPE, CELF4, CENPI, CENPN, CEP290, CEP70, CERT1, CETN3, CFAP126, CFD, CFL1, CHCHD10, CHCHD5, CHD2, CHRNA2, CHRNB2, CHSY3, CIAO3, CLBA1, CLDN10, CLDN12, CLDN8,
CLEC1B, CMC2, CNGA2, CNGA4, CNTNAP1, COG2, COL12A1, COL1A1, COL4A6, COMMD1, COPE, CRIP1, CRIPTO, CRISPLD2, CRTAC1, CRTC2, CSNK1G1, CTBP1, CXCR5, CXCR6, CYLC1, CYP20A1, CYP27B1, CYP4F22, CYP4F8,
DCK, DDN, DDX39B, DDX3Y, DDX49, DDX52, DEPDC1, DERL2, DGKG, DHX37, DIS3L, DKC1, DLGAP2, DNAAF4, DNAJC16, DNAJC5, DNAJC6, DNALI1, DNM3, DNMT3A, DOC2A, DOK1, DPM2, DRC8, DUOX2,
DUOXA2, DUSP23, E2F5, ECE2, ECI1, ECT2, EDEM2, EEF2K, EFCAB11, EFCAB14, EFCAB3, EFNB2, EGLN1, EIF3K, EIF4A2, EIF5B, ELMOD3, ELP6, EME1, ENKUR, EPAS1, EPB41, EPB41L1, EPC1, EPC2,
ERCC8, ERGIC2, ERMAP, ERP27, ESR1, EXT1, F2, FAAP20, FAM174A, FAM204A, FAM234A, FANCB, FASTKD4, FAT2, FBXL14, FBXO4, FCHSD1, FGB, FHIP1B, FHOD1, FIBIN, FKBP8, FLAD1, FMC1, FNBP1,
FOS, FOXD4, FRMD8, GAA, GALE, GATB, GBE1, GCK, GDAP1L1, GDI1, GFAP, GGNBP2, GGPS1, GHR, GJB2, GLG1, GLRA3, GMNC, GNG2, GNG5, GOLM2, GOLT1B, GORASP1, GOSR2, GPD1,
GPR107, GPS1, GPSM2, GPX7, GREM2, GRHL3, GRIK1, GSAP, GSTM1, GTF3C1, GTPBP6, GUCA1A, GZMM, H1-1, H1-5, H2AC25, H2AC6, H2BC1, H2BC17, H2BC26, H2BC4, H3C1, H3C11, H3C6, H4C1,
H4C14, H4C4, HBE1, HDAC8, HELB, HELLS, HERC4, HIGD1C, HLA-A, HLCS, HMOX2, HNMT, HNRNPLL, HOATZ, HOOK2, HOXA13, HRH3, HS6ST2, HSF1, HSPA14, HSPBP1, HYAL6P, ID2, IFNA1, IFNA5,
IFNA6, IKZF2, IKZF4, IL11RA, IL17RD, IL22RA1, IL38, IL3RA, IL9R, INTS1, INTS2, IQGAP3, IRF9, ISL1, ITCH, IZUMO4, JAG2, KATNIP, KAZALD1, KCNMB2, KCNRG, KCTD19, KCTD3, KDM6A, KHDRBS2,
KHDRBS3, KHSRP, KIF1B, KIF21B, KIF7, KIRREL2, KLF4, KLHL1, KLHL15, KLHL7, KLK1, KLK3, KLK6, KLRC2, KLRC3, KLRK1, KPNA7, KRT31, KRT34, KRT5, KRT77, KRTAP16-1, KRTAP4-9, L3MBTL3, LACTB,
LAMTOR2, LAMTOR5, LANCL2, LDOC1, LECT2, LETMD1, LGALS1, LGMN, LHX6, LOXL3, LPCAT1, LRCH4, LRG1, LRP12, LRRC2, LRRC32, LSG1, LSM11, LSM5, LYZ, MAGEE2, MANEAL, MAP2K3, MAP4K1, MAPDA,
MAPT, MBIP, MBNL3, MBTPS2, MCF2L, MCM5, MCMBP, MCRS1, MED12, MED18, MED21, MED22, MED23, MED4, METTL27, METTL4, METTL5, MFF, MFHAS1, MFSD12, MGP, MICALL2, MLLT3, MLPH, MLXIP,
MME, MMP11, MMP15, MMP9, MMS22L, MMUT, MOB1A, MOB3A, MORF4L2, MRGPRE, MRM1, MRPL41, MRPS2, MRPS30, MSANTD4, MSGN1, MTCH1, MTCH2, MTCP1, MTMR9, MTPAP, MUC5AC, MUC5B, MUS81, MYO1E,
MYO5A, NAT8, NAV1, NCOA2, NDUFS8, NECTIN3, NEDD1, NEDD9, NEIL3, NEK1, NELFB, NELFCD, NEUROG2, NFAT5, NFKB2, NFKBIZ, NGB, NHERF1, NINJ1, NKX3-1, NMNAT3, NOL4, NOL4L, NOP56, NPHS1,
NQO1, NR4A2, NRL, NRP2, NSMCE2, NT5DC2, NUDCD1, NUF2, NUP54, NUSAP1, NXPH1, OAS1, OCM, OFD1, OIP5, OPRD1, OR1Q1, OR2AG2, OR2AK2, OR4F6, OR4K1, OR4L1, OR4M1, OR51G1, OR52R1,
OR5AP2, OR5AR1, OR5P2, OR5V1, OR5W2, OR6C68, OR6K6, OR7D4, OR8G5, OR8K3, OSER1, OTX2, OXTR, P2RX5, P4HB, PABPC1, PACSIN1, PADI6, PAFAH2, PAK1IP1, PAPOLG, PAX6, PBLD, PCBP1, PCDHA3,
PCDHA4, PCDHB14, PCDHB19P, PCDHB6, PCDHGA10, PCDHGA12, PCDHGA6, PCDHGB3, PCDHGB7, PCNX1, PDGFRB, PDK2, PEBP1, PEX13, PGLYRP3, PHACTR4, PICALM, PIERCE1, PIGG, PIGO, PIK3R1, PIK3R6, PINX1, PIP5KL1, PITRM1,
PLA2G15, PLA2G4B, PLA2G5, PLG, PLIN2, PLIN3, PLIN5, PLRG1, PMEPA1, PMP22, PNLIP, PNPLA7, PNPO, POLR2K, POLR3F, PON2, POP4, POT1, POU1F1, POU2F1, POU4F1, POU5F1, PPDPF, PPFIA2, PPP1CB,
PPP1R3F, PPP2CA, PPP2R2D, PPP6R3, PRKCH, PRPF6, PSD2, PSENEN, PSMC4, PSMC5, PSME2, PTP4A3, PTPRCAP, PTPRQ, PTRH2, PUS10, PYHIN1, QRICH2, RAB18, RAB3C, RAB40B, RAB5C, RAG1, RAI1, RALYL,
RAN, RASSF1, RASSF6, RBBP7, RBFOX1, RBM12B, RBM26, RBM38, RBMY1A1, RCN1, RDH14, REEP2, RELT, RFFL, RFNG, RFX4, RGS13, RHBDD1, RHBDD2, RHOC, RHOF, RHOH, RIC1, RIC8A, RIPK2,
RLIM, RNASE1, RNASE11, RNF2, RO60, RPL10A, RPL11, RPL36A, RPL36AL, RPL37, RPL39, RPL7A, RPP25L, RPS9, RRP1, RSBN1, RTL8A, RTL8B, RTN1, RTN4, RWDD2A, RXRA, RYK, S100A1, S100A13,
S1PR4, SAMD10, SAMD4A, SARDH, SASH1, SCFD1, SCN2A, SCO2, SCRN2, SDK2, SEC13, SEC23IP, SELENOS, SEMA6B, SEMA6D, SERPINA1, SERPINA6, SERPINB2, SETD2, SFXN1, SGK3, SGTA, SH2D1B, SH3TC2, SHC1,
SIN3A, SIRPA, SLAMF6, SLC15A1, SLC22A8, SLC25A29, SLC25A3, SLC25A45, SLC2A3, SLC30A5, SLC33A2, SLC35B1, SLC47A1, SLC5A10, SLC5A6, SLC6A17, SLC7A4, SLC8A1, SLC9A5, SLC9A9, SLCO3A1, SLF2, SLITRK3, SMC2, SMCR8,
SNAPC3, SNAPC5, SNCA, SNIP1, SNRNP25, SOCS1, SP4, SPAG1, SPAG9, SPATA17, SPATA22, SPATA33, SPIN1, SPINK5, SPMIP9, SPTSSA, SRA1, SRSF3, SRY, SSPN, SSTR1, ST6GALNAC5, ST8SIA1, STARD8, STIL,
STOML2, STX19, STXBP5, SULT1A1, SURF2, SURF6, SVBP, SYCP1, SYNJ2, SYT11, TAAR8, TACC2, TAF5L, TAS2R7, TASOR, TASP1, TBC1D17, TBC1D9, TBC1D9B, TBL1XR1, TBX6, TCEAL6, TDP2, TEDC2, TENT2,
TFCP2, TFF1, TGM6, THNSL1, THOC7, TIMM50, TM2D2, TM7SF3, TMC7, TMED2, TMEM106C, TMEM107, TMEM134, TMEM167B, TMEM252, TMEM260, TMEM37, TMEM67, TMIE, TMPRSS2, TMPRSS4, TMX1, TNFRSF21, TNFSF15, TOP3A,
TOR1AIP1, TOR1AIP2, TP53RK, TPRKB, TPSB2, TRAF6, TRAPPC2, TREX2, TRIM24, TRIM28, TRIM5, TRIM59, TRIP13, TRIP4, TRPM2, TSGA10, TTC21A, TTC24, TTC39A, TTYH2, TUBB4B, TUSC2, TXK, UACA, UBC,
UBE2E3, UBL4A, UCHL5, UFD1, UGT2B7, ULK1, UROC1, UROS, USHBP1, USP2, USP26, USP49, UTF1, UTS2B, UVRAG, VAMP4, VMAC, VMP1, VPS13C, VPS28, VPS35, VWC2L, WASHC5, WDR13, WDR4,
WNT10A, XBP1, YIPF5, YKT6, YPEL3, ZBTB38, ZDHHC16, ZDHHC9, ZFP14, ZFP36L2, ZNF146, ZNF22, ZNF280B, ZNF282, ZNF646, ZNF652, ZNF653, ZNF668, ZNF691, ZNF711, ZNF804A, ZNF830, ZNRF4, ZWILCH
